Organism: Mus musculus
Source: Alliance of Genome Resources disease annotations
Evidence codes: IEA electronic annotation

Associated genes (1):
- Bckdha (branched chain ketoacid dehydrogenase E1, alpha polypeptide): implicated via orthology, IEA based on BCKDHA (Hsa)

Disease: maple syrup urine disease type IA
A maple syrup urine disease characterized by mental and physical retardation, feeding problems, and a maple syrup odor to the urine that has material basis in homozygous or compound heterozygous mutation in the BCKDHA gene, which encodes the E1-alpha subunit of the branched-chain alpha-keto acid dehydrogenase complex (BCKDC), on chromosome 19q13.
Identifier: DOID:0061203
Synonyms: BCKDHA-RELATED DISORDER; Maple Syrup Urine Disease, Intermediate, Type IA; Maple Syrup Urine Disease, Type 1A; MSUD1A
Parent terms: is a autosomal recessive disease; is a maple syrup urine disease
